G protein-coupled peptide receptor activity
Danio rerio, Gene Ontology annotations

Combining with a peptide and transmitting the signal across the membrane by activating an associated G-protein; promotes the exchange of GDP for GTP on the alpha subunit of a heterotrimeric G-protein complex.

Identifier: GO:0008528
Synonyms: G protein coupled peptide receptor activity; G-protein coupled peptide receptor activity; peptide receptor activity, G protein coupled; peptide receptor activity, G-protein coupled
Parent terms: is a peptide receptor activity; is a G protein-coupled receptor activity
Child terms with annotated genes: angiotensin receptor activity (2); urotensin II receptor activity (3); nociceptin receptor activity (2); proteinase-activated receptor activity (7); bradykinin receptor activity (3); cholecystokinin receptor activity (1); endothelin receptor activity (3); glucagon receptor activity (2); melanocortin receptor activity (7); oxytocin receptor activity (2); vasopressin receptor activity (5); neuropeptide receptor activity (33); gastrin receptor activity (3); G protein-coupled enkephalin receptor activity (2); apelin receptor activity (4); calcitonin family receptor activity (3)
Aspect: molecular function
Evidence codes: IBA biological aspect of ancestor; IEA electronic annotation

Genes annotated directly (2):
- grpr (gastrin releasing peptide receptor): enables, IEA
- nmbr (neuromedin B receptor): enables, IEA

Genes annotated directly: enables, IBA (16):
mlnr gipr crhr1 ltb4r2b gpr37b gpr37a lgr6 gpr37l1a rxfp2l pth2rb vipr1a gpr37l1b crhr2 galr2b rxfp2b ltb4r2a

Further genes annotated to more specific terms (71):
- agtr1a (angiotensin II receptor, type 1a)
- agtr1b (angiotensin II receptor, type 1b)
- aplnr2 (apelin receptor 2)
- aplnra (apelin receptor a)
- aplnrb (apelin receptor b)
- avpr2aa (arginine vasopressin receptor 2a, duplicate a)
- avpr2ab (arginine vasopressin receptor 2a, duplicate b)
- avpr2b.1 (arginine vasopressin receptor 2b, tandem duplicate, 1)
- bdkrb1 (bradykinin receptor B1)
- bdkrb2 (bradykinin receptor B2)
- calcr (calcitonin receptor)
- calcrl2 (calcitonin receptor-like 2)
- calcrlb (calcitonin receptor like receptor b)
- cckar (cholecystokinin A receptor)
- cckbra (cholecystokinin B receptor a)
- cckbrb (cholecystokinin B receptor b)
- ednrab (endothelin receptor type Ab)
- ednrba (endothelin receptor type Ba)
- ednrbb (endothelin receptor type Bb)
- f2r2.1 (coagulation factor II thrombin receptor 2.1)
- f2r2.2 (coagulation fac2tor II thrombin receptor 2)
- f2rl1.1 (F2R like trypsin receptor 1, tandem duplicate 1)
- f2rl1.2 (F2R like trypsin receptor 1, tandem duplicate 2)
- f2rl2 (coagulation factor II thrombin receptor like 2)
- gal (galanin and GMAP prepropeptide)
- galr1a (galanin receptor 1a)
- galr1b (galanin receptor 1b)
- galr2a (galanin receptor 2a)
- gcgra (glucagon receptor a)
- glp2r (glucagon like peptide 2 receptor)
- gpr139 (G protein-coupled receptor 139)
- gpr25 (G protein-coupled receptor 25)
- gpr83 (G protein-coupled receptor 83)
- mc2r (melanocortin 2 receptor)
- mc3r (melanocortin 3 receptor)
- mc4r (melanocortin 4 receptor)
- mc5ra (melanocortin 5a receptor)
- mc5rb (melanocortin 5b receptor)
- mrap (melanocortin 2 receptor accessory protein)
- nmur1a (neuromedin U receptor 1a)
- nmur1b (neuromedin U receptor 1b)
- nmur3 (neuromedin U receptor 3)
- npbwr2a
- npbwr2b (neuropeptides B/W receptor 2b)
- npffr1l3 (neuropeptide FF receptor 1 like 3)
- npffr2a (neuropeptide FF receptor 2a)
- npy1r (neuropeptide Y receptor Y1)
- npy2r (neuropeptide Y receptor Y2)
- npy2rl (neuropeptide Y receptor Y2, like)
- npy8ar (neuropeptide Y receptor Y8a)
- ntsr1 (neurotensin receptor 1 (high affinity))
- oprd1a (opioid receptor, delta 1a)
- oprl1 (opiate receptor-like 1)
- oprm1 (opioid receptor, mu 1)
- oxtra (oxytocin receptor a)
- oxtrb (oxytocin receptor b)
- qrfprb (pyroglutamylated RFamide peptide receptor b)
- si:dkey-163m14.2 (si:dkey-163m14.2)
- si:dkey-163m14.6 (si:dkey-163m14.6)
- si:dkey-63b1.1 (si:dkey-63b1.1)
- sstr1a (somatostatin receptor 1a)
- sstr1b (somatostatin receptor 1b)
- sstr2a (somatostatin receptor 2a)
- sstr2b (somatostatin receptor 2b)
- sstr3a (somatostatin receptor 3a)
- sstr3b (somatostatin receptor 3b)
- sstr5 (somatostatin receptor 5)
- tacr2 (tachykinin receptor 2)
- uts2r1 (urotensin 2 receptor 1)
- uts2r4 (urotensin-2 receptor 4)
- uts2r5 (urotensin-2 receptor 5)
